Relations of Homo sapiens TAC1 in MSigDB transcription factor motif sets, through Pathway Commons

TAC1 has its expression controlled by ARNT; BACH1; CEBPA; CEBPB; CEBPD; CUX1; FOXA2; FOXN1; HLF; JUN; LHX3; MAFG; MAX; MAZ; MYC; PRRX2; TAL1; TCF3; TCF4; VSX1; ZBTB18.